Organism: Bos taurus
Source: Gene Ontology annotations
Aspect: cellular component
Evidence codes: IBA biological aspect of ancestor; IEA electronic annotation; ISS sequence or structural similarity

Genes annotated directly (4):
- EXOC3L1: part of, IEA; IBA; ISS
- EXOC5: part of, IBA
- EXOC6: part of, IBA; IEA
- SH3BP1 (SH3 domain binding protein 1): colocalizes with, IEA

Genes annotated directly: part of, IEA (6):
EXOC1 EXOC4 EXOC6B EXOC7 MYRIP TNFAIP2

Genes annotated directly: part of, IEA; IBA (6):
LOC112443175 EXOC8 EXOC3L2 EXOC3L4 EXOC3 EXOC2

GO term: exocyst
A vesicle tethering complex peripherally associated with the plasma membrane that determines where vesicles dock and fuse. At least eight complex components are conserved between yeast and mammals.
Identifier: GO:0000145
Synonyms: exocyst complex; Sec6/8 complex
Parent terms: is a vesicle tethering complex; part of cell cortex
